basement membrane
Mus musculus, Alliance of Genome Resources curated wild-type expression

Identifier: EMAPA:38030
Parent terms: part of extracellular matrix
Child terms with annotated genes: Reichert's membrane (35); basement membrane of epithelium (27)
Aspect: anatomical structure

Genes expressed here (37):
- Fgf4 (fibroblast growth factor 4): (TS21, immunohistochemistry) PMID:14688221; (TS22, immunohistochemistry) PMID:14688221; 1 more
- Lamb1 (laminin B1): (TS22, immunohistochemistry) PMID:7898049; (TS28, immunohistochemistry) PMID:7898049; 1 more
- Hspg2 (perlecan (heparan sulfate proteoglycan 2)): (TS15, immunohistochemistry) PMID:3665768; (TS20, immunohistochemistry) PMID:15928325; 4 more
- Lama5 (laminin, alpha 5): (TS27, immunohistochemistry) PMID:9151677; (TS27, immunohistochemistry) PMID:19651211; 1 more
- Nid2 (nidogen 2): (TS28, immunohistochemistry) PMID:36007682
- Thsd4 (thrombospondin, type I, domain containing 4): (TS28, immunohistochemistry) PMID:19940141
- Lama3 (laminin, alpha 3): (TS23, immunohistochemistry) PMID:10934043
- Acan (aggrecan): (TS23, immunohistochemistry) PMID:16061471
- Col7a1 (collagen, type VII, alpha 1): (TS23, immunohistochemistry) PMID:9151677; (TS27, immunohistochemistry) PMID:9151677
- Itga6 (integrin alpha 6): (TS20, immunohistochemistry) PMID:8937744
- Col15a1 (collagen, type XV, alpha 1): (TS25, immunohistochemistry) PMID:11827796; (TS28, immunohistochemistry) PMID:11827796; 4 more
- Hmcn2 (hemicentin 2): (TS28, immunohistochemistry) PMID:36007682
- Tnc (tenascin C): (TS28, immunohistochemistry) PMID:7687262
- Vcan (versican): (TS21, immunohistochemistry) PMID:26385570
- Pdgfra (platelet derived growth factor receptor, alpha polypeptide): (TS20, immunohistochemistry) PMID:7649812
- Nid1 (nidogen 1): (TS09, immunohistochemistry) PMID:21670148; (TS11, immunohistochemistry) PMID:10639489; 6 more
- Fn1 (fibronectin 1): (TS20, immunohistochemistry) PMID:21401944; (TS15, immunohistochemistry) PMID:3665768; 6 more
- Fbln1 (fibulin 1): (TS23, immunohistochemistry) PMID:16061471
- Dsg1a (desmoglein 1 alpha): (TS26, immunohistochemistry) PMID:11669375
- Emilin3 (elastin microfibril interfacer 3): (TS28, immunohistochemistry) PMID:22334695
- Lama1 (laminin, alpha 1): (TS11, immunohistochemistry) PMID:10639489; (TS26, immunohistochemistry) PMID:38246333; 6 more
- Dag1 (dystroglycan 1): (TS09, immunohistochemistry) PMID:9175728
- Lamc3 (laminin gamma 3): (TS18, immunohistochemistry) PMID:22222602; (TS26, immunohistochemistry) PMID:22222602; 3 more
- Lama2 (laminin, alpha 2): (TS09, immunohistochemistry) PMID:9175728
- Col4a2 (collagen, type IV, alpha 2): (TS09, immunohistochemistry) PMID:9175728
- Lamb3 (laminin, beta 3): (TS22, immunohistochemistry) PMID:7898049
- Vwa2 (von Willebrand factor A domain containing 2): (TS16, immunohistochemistry) PMID:19651211; (TS28, immunohistochemistry) PMID:19651211; 2 more
- Eif3i (eukaryotic translation initiation factor 3, subunit I): (TS27, immunohistochemistry) PMID:22260994; (TS24, immunohistochemistry) PMID:22260994
- Lamc2 (laminin, gamma 2): (TS24, immunohistochemistry) PMID:11669375; (TS23, immunohistochemistry) PMID:10934043; 3 more
- Col8a2 (collagen, type VIII, alpha 2): (TS26, immunohistochemistry) PMID:38246333; (TS28, immunohistochemistry) PMID:38246333; 1 more
- Pdgfa (platelet derived growth factor, alpha): (TS20, immunohistochemistry) PMID:7649812
- Matn4 (matrilin 4): (TS27, immunohistochemistry) PMID:11279097
- Col4a1 (collagen, type IV, alpha 1): (TS28, immunohistochemistry) PMID:38246333; (TS11, immunohistochemistry) PMID:21423341; 7 more
- Adamts1 (ADAM metallopeptidase with thrombospondin type 1 motif 1): (TS23, immunohistochemistry) PMID:16061471
- Lamc1 (laminin, gamma 1): (TS21, immunohistochemistry) PMID:22222602; (TS25, immunohistochemistry) PMID:22222602; 6 more
- Megf9 (multiple EGF-like-domains 9): (TS28, immunohistochemistry) PMID:16981854
- Npnt (nephronectin): (TS22, immunohistochemistry) PMID:38246333; (TS28, immunohistochemistry) PMID:38246333; 1 more

Further genes annotated to more specific terms (31):
Agrn, Ccdc134, Dll4, Epo, Epor, Fgf8, Fras1, Frem1, Frem2, Frem3, Fst, Gata4, Gata6, Hmcn1, Igf1r, Itgb4, Lamb2, Pam16, Rif1, Samd1, Sema3f, Slc38a1, Slc38a2, Slc38a4, Smoc2,
Sparc, Stab1, Tcf7, Thbd, Tle3, Vegfa
